microRNA set: epithelial cell proliferation involved in salivary gland morphogenesis
Species: Homo sapiens
Database: miEAA, miRPathDB GO Biological process mature

microRNAs (1):
hsa-miR-125b-5p
